positive regulation of DNA-templated DNA replication
Mus musculus, Gene Ontology annotations

Any process that activates or increases the frequency, rate or extent of DNA-templated DNA replication.

Identifier: GO:2000105
Synonyms: positive regulation of DNA-dependent DNA replication
Parent terms: is a positive regulation of DNA replication; is a regulation of DNA-templated DNA replication
Regulates: positively regulates DNA-templated DNA replication
Child terms with annotated genes: positive regulation of nuclear cell cycle DNA replication (6); positive regulation of DNA-templated DNA replication initiation (2); positive regulation of DNA endoreduplication (2); positive regulation of mitochondrial DNA replication (3)
Aspect: biological process
Evidence codes: IEA electronic annotation; ISO sequence orthology; ISS sequence or structural similarity

Genes annotated directly (2):
- Cdt1 (chromatin licensing and DNA replication factor 1): involved in, ISO
- Ager (advanced glycosylation end product-specific receptor): involved in, ISS; IEA; ISO

Further genes annotated to more specific terms (13):
Atrx, Cdc7, Cdk2, Ciz1, Dbf4, E2f7, E2f8, Endog, Fgfr1, Ino80, Mtnap1, Ssbp1, Wiz
